6-phosphofructo-2-kinase activity
Mus musculus, Gene Ontology annotations

Catalysis of the reaction: beta-D-fructose 6-phosphate + ATP = beta-D-fructose 2,6-bisphosphate + ADP + 2 H+.

Identifier: GO:0003873
Parent terms: is a phosphofructokinase activity
Aspect: molecular function
Evidence codes: IBA biological aspect of ancestor; IEA electronic annotation; IMP mutant phenotype; ISO sequence orthology; ISS sequence or structural similarity; NAS non-traceable author statement

Genes annotated directly (4):
- Pfkfb2 (6-phosphofructo-2-kinase/fructose-2,6-biphosphatase 2): enables, IMP (has output beta-D-fructofuranose 2,6-bisphosphate(4-); directly positively regulates 6-phosphofructokinase activity) PMID:15331593; IEA; ISS; IBA; 1 more
- Pfkfb3 (6-phosphofructo-2-kinase/fructose-2,6-biphosphatase 3): enables, IEA; ISO
- Pfkfb4 (6-phosphofructo-2-kinase/fructose-2,6-biphosphatase 4): enables, IEA; ISO; IBA
- Pfkfb1 (6-phosphofructo-2-kinase/fructose-2,6-biphosphatase 1): enables, IEA; ISS; IBA; ISO; 1 more

Complexes and other annotated entities (2):
- 6-phosphofructo-2-kinase/fructose-2,6-biphosphatase 2 complex: enables, NAS PMID:15581487
- 6-phosphofructo-2-kinase/fructose-2,6-biphosphatase 4 complex: enables, ISS
